Transcription factor: RUNX1 (RUNX family transcription factor 1)
Species: Homo sapiens
Database: ChEA3 tissue library, lymphatic
Content: genes co-expressed with the factor in samples of this tissue

Co-expressed genes (300):
PTP4A2, SP1, SETD5, EDEM1, SGPL1, ALMS1, FMN1, PAXIP1, MED14, NF1, GATAD2B, CNOT1, SETD2, ETV6, ATXN7, GXYLT2, FBXL20, WNK1, RBM33, DICER1, TRPS1, PIAS1, TTC3, SNX27, MSL2,
MED13L, TRAJ12, TRAJ22, NCOA1, KDM3B, EIF4EBP2, CEP128, NIPBL, RP11-536C10.3, BRAF, TRAJ45, TRAJ27, AL691477.1, HIVEP3, BCL11B, POGZ, FPR3, MAP1A, AC009060.1, IGHV6-1, MXRA5, PXYLP1, PLCL1, CDK12, CD3G,
FYB1, USP7, ITPR2, MTRNR2L11, SMG7, TRAV38-2DV8, TRAJ14, ASH1L, CBL, CHST11, AFF1, IGKV3-20, MSI2, CUX1, IGKV1-5, XCR1, IGHJ4, ESR1, PLAGL2, KANSL1L, ANKHD1-EIF4EBP3, SMARCC1, TSPYL3, IKZF1, MOB1B,
B4GALT1, GAL3ST4, KANSL1, TRAJ29, DYRK1A, RP11-392O18.2, RALGAPB, TRAJ46, GCNT4, OTUD4, RP11-777B9.5, TRAJ20, WAPL, LDLRAD4, TRAJ19, TRAV39, AKAP11, SOD2, BAZ1B, SATB1, MED13, KCNB1, CLEC5A, ZNF398, ADNP,
CSNK2A2, TRAJ7, TRBV1, HK2, NR3C1, U2SURP, PBRM1, SMCR8, CCDC6, REST, PRRC2C, TRAJ32, IGKV3-11, TEX10, CEP350, NECTIN4-AS1, GAB2, RCOR1, EP300, IGHJ3, AC233755.2, ANKLE1, TRBV6-6, BRD10, GNAS,
AC090154.1, TENM1, ADORA3, SEC24B, MDM4, IGLJ3, AKR1B15, ETS1, LARP1, TRAJ37, DCAF16, LARP4B, LY75, BMF, TRAJ6, TOPBP1, FIRRM, ICE1, ERC1, RBM27, PDLIM1P4, SLC16A10, SCAI, USP24, CAMK4,
SLC1A3, AGFG1, BEST3, TRAJ40, PHF3, KLF13, MTMR1, UBR5, GRAP2, TET2, BRWD3, NUP153, ADORA2A, AC226119.4, TRAJ2, TRAJ31, FAM110C, KAT6A, EEIG2, RP11-332O19.2, TSHR, IGKV1-17, ZMYM3, ABCA1, BAZ1A,
TRAJ11, SIMC1, OR11A1, FBXO32, QRICH1, ASXL2, EPYC, PRP4K, ZNF571, POU2F1, IGKJ4, PAPOLA, SCAF8, PTBP3, ACVR2B, FOLR1, MAP3K2, MAP6D1, TRBV18, IGKV1D-12, SCGB1D2, IRS1, HLA-DPA1, OLR1, IGLJ2,
GSK3B, IGKV6D-21, KDM3A, TRBV15, CHRNA3, KCNK1, N4BP1, TRBV24-1, ADAM22, CSPP1, RFX7, ROBO1, C6orf15, CHD1, AFF2, TFAP2C, LYST, PRDM7, IGKV1-6, CLIC6, VCAN, CCNT1, CTCF, CD4, PPARGC1B,
LGR4, HIGD1AP6, GJB2, ZFC3H1, CFL1P1, CEP97, FNDC1, QSER1, USF3, IGKV4-1, KCNRG, ITGB8, KMT2A, IGKV3D-7, MMP7, CEP95, AGO1, DNTT, ZC3H11A, HIVEP2, IGKV1-33, TRAJ9, SCAF4, SYNE2, TRAJ33,
ZNF8, MEX3C, LL0XNC01-73E8.1, TERT, MAGEA11, NSD1, THEMIS, PHACTR3, TRAJ51, TASOR2, ARPP21, PCF11, SPEN, ATP10B, IGLV2-14, UBXN7, KLK5, HIPK1, TRBV12-3, SRSF4, USP9X, PRPF8, CD1A, SCGB1D1, TRBC2,
PPP1R10, TRBV5-7, SGPP2, ARID2, EPB41, RP11-484L7.2, TAF4B, ELOVL4, ZNF609, TCF12, RPS27P16, CLASP1, TRAJ26, TOP2B, ZNF37A, TRAJ23, SIPA1L1, HIVEP1, AC093826.1, TRAV41, ADGRG2, COL10A1, CD8B2, TRBV9, UBN2
